Gene list: podocyte foot process effacement
Species: Mus musculus (genes given as human orthologs)
Database: Harmonizome dataset MPO Gene-Phenotype Associations
Description: a podocyte reaction to injury or damage characterized by flattening of foot processes due to gradual simplification of the interdigitating foot process; the whole podocyte looks flat due to retraction, widening, and shortening of the processes of each podocyte while the frequency of filtration slits is reduced, giving the appearance of a continuous cytoplasmic sheet covering the glomerular basement membrane (Mammalian Phenotype Ontology, MP_0008140)
Link: http://www.informatics.jax.org/searches/Phat.cgi?id=MP:0008140
Set type: phenotype
Association: gene-phenotype associations from phenotyping studies of knockout mice
Measurement: association by various assays depending on phenotype

Genes (23):
ACTN4, AMPD2, BCL2, CD151, COL18A1, COL4A3, COL4A5, CRIM1, FAS, GNE, GRM1, GSTK1, HPRT1, ITGA1, MPV17, MYH9, MYO1E, NPHS1, NPHS2, PDSS2, PIK3C2A, RRM2B, WT1
